Organism: Rattus norvegicus
Source: Reactome, Enrichment Map gene sets
Note: members projected from human orthologs

Genes (18):
- Fgf22 (fibroblast growth factor 22)
- Fgf9 (fibroblast growth factor 9)
- Fgfr2 (fibroblast growth factor receptor 2)
- Fgf10 (fibroblast growth factor 10)
- Plcg1 (phospholipase C, gamma 1)
- Fgf1 (fibroblast growth factor 1)
- Fgf17 (fibroblast growth factor 17)
- Fgf8 (fibroblast growth factor 8)
- Fgf6 (fibroblast growth factor 6)
- Fgf16 (fibroblast growth factor 16)
- Fgf3 (fibroblast growth factor 3)
- Fgf5 (fibroblast growth factor 5)
- Fgf2 (fibroblast growth factor 2)
- Fgf23 (fibroblast growth factor 23)
- Fgf20 (fibroblast growth factor 20)
- Fgf7 (fibroblast growth factor 7)
- Fgf4 (fibroblast growth factor 4)
- Fgf18 (fibroblast growth factor 18)

Pathway: Phospholipase C-mediated cascade; FGFR2
Identifier: R-RNO-5654221.1
